Phenotype: decreased vegetative cell growth
Species: Schizosaccharomyces pombe
Database: PomBase single-locus phenotype annotations
Description: A cellular process phenotype in which cell growth is decreased during the vegetative growth phase of the life cycle. Cell growth is the irreversible increase in size over time by accretion and biosynthetic production of matter similar to that already present.
Identifier: FYPO:0004085
Synonyms: reduced vegetative cell growth
Parent terms: is a abnormal vegetative cell growth; is a decreased cell growth

Genes whose perturbation gives this phenotype (9):
- rga4 (Rho-type GTPase-activating protein Rga4): rga4delta (deletion, microscopy) PMID:30639107
- mtf2 (translation protein): mtf2::kanMX6 (disruption, Not assayed or wild type, cell growth assay) PMID:29458562
- pma1 (P3-type proton ATPase Pma1): pma1-delta-cter (partial_amino_acid_deletion, Not assayed or wild type, cell growth assay) PMID:39110593
- ubc11 (ubiquitin-conjugating enzyme E2-C Ubc11): ubcP4-140 (unknown, Not assayed or wild type, cell growth assay) PMID:11279037
- rho4 (Rho family GTPase Rho4): rho4+ (wild_type, Overexpression, cell growth assay) PMID:24947517
- cdc42 (Rho family GTPase Cdc42): cdc42+ (wild_type, Overexpression, cell growth assay) PMID:24947517
- cul4 (CLRC complex subunit, cullin 4): cul4-K680R (amino_acid_mutation, Not assayed or wild type, cell growth assay) PMID:31468675
- ecl1 (extender of chronological lifespan protein Ecl1): ecl1-AA (amino_acid_mutation, Overexpression, cell growth assay) PMID:39910760; ecl1+ (wild_type, Overexpression, cell growth assay) PMID:39910760
- lsd2 (histone demethylase SWIRM2): lsd2-deltaC (partial_amino_acid_deletion, Knockdown, cell growth assay) PMID:32295063; lsd2-N5 (partial_amino_acid_deletion, Knockdown, cell growth assay) PMID:32295063; lsd2-N3 (partial_amino_acid_deletion, Knockdown, cell growth assay) PMID:32295063
